Organism: Rattus norvegicus
Source: Rat Genome Database disease ontology annotations
Evidence codes: ISO sequence orthology

Genes annotated directly (1):
- Togaram1 (TOG array regulator of axonemal microtubules 1): ISO from OMIM; ISO from ClinVar PMID:25741868

Disease: Joubert syndrome 37
A Joubert syndrome that is characterized by a distinctive hindbrain malformation affecting the midbrain and cerebellum, recognizable as the 'molar tooth sign' on brain imaging and that has material basis in homozygous or compound heterozygous mutation in the TOGARAM1 gene on chromosome 14q21.2.
Identifier: DOID:0061340
Synonyms: JBTS37; MONDO:0030933
Parent terms: is a autosomal recessive disease; is a Joubert syndrome
